# chaperone mediated protein folding requiring cofactor (GO:0051085)

Organism: Caenorhabditis elegans
Source: WormEnrichr library Coexpression Predicted GO Biological Process 2018
Set type: genes predicted for the term from their co-expression with genes already linked to it

Genes (189):
abce-1, abcf-3, abhd-3.2, AC3.5, acl-8, acly-1, acs-1, agef-1, ahcy-1, alkb-8, apy-1, asp-2, atad-3, atp-2, atx-2, B0303.11, bckd-1B, C01B10.3, cand-1, cars-1, ccct-1, cct-4, cdc-48.2, cept-1, cept-2,
chc-1, cls-2, cnt-1, cogc-1, cogc-4, copa-1, copb-1, copb-2, copd-1, copg-1, coq-8, cox-15, cpl-1, cpr-5, cra-1, csq-1, csr-1, ctsa-1.1, ctsa-2, cul-3, ddl-3, dhcr-24, dnj-13, dyci-1, ears-1,
eat-17, eat-6, ech-5, eef-2, eelo-2, egl-45, ego-2, eif-3.B, elo-3, elo-7, emb-8, epg-3, erfa-1, erfa-3, erm-1, F44E7.4, F46B6.6, farl-11, fars-1, fat-6, fce-1, fkb-6, fln-1, gck-3, gcn-1,
glna-1, gly-3, gly-5, gmps-1, gon-2, gsy-1, haao-1, haf-6, hecd-1, hip-1, hmt-1, hpo-29, hsp-1, hsp-4, hsp-6, hsp-60, hsp-90, hxk-2, iars-2, ipla-1, K02F3.2, kars-1, kat-1, kcc-1, klf-1,
laf-1, ldp-1, let-754, letm-1, lev-11, map-2, marc-6, mars-1, mca-3, mdh-1, men-1, mppa-1, mrps-15, nars-1, nhx-8, nsun-2, ntl-3, nuo-5, nxf-1, oatr-1, pad-1, par-1, pars-1, pas-7, pgm-1,
pgp-3, phb-1, pifk-1A, pigk-1, pitr-1, pmt-2, pod-2, pph-5, prmt-5, qns-1, R06F6.8, rabx-5, rack-1, rde-12, rfgp-2, rle-1, rme-1, rme-8, rpl-6, rpl-7, rpl-8, rpn-1, rps-3, rps-4, rpsa-1,
sec-16A.1, sec-23, sec-31, skih-2, skn-1, slc-17.5, smp-2, spg-7, spl-1, sptl-1, sqd-1, sqv-4, srdh-1, srpa-72, sti-1, T04A8.7, T16G12.1, tars-1, tat-3, tat-5, tbc-14, tnt-2, tpi-1, tsg-101, tsn-1,
tufm-1, tufm-2, uba-5, unc-116, uso-1, vbh-1, vha-6, vps-54, wars-1, xpd-1, Y41D4A.4, Y54E2A.4, Y59C2A.2, zyg-8
